Organism: Homo sapiens
Source: Enrichr library Reactome 2022
Set type: genes taking part in a curated pathway
Resource: https://reactome.org/download-data

Genes (17):
- IKBKE (inhibitor of nuclear factor kappa B kinase subunit epsilon)
- IRF3 (interferon regulatory factor 3)
- IRF7 (interferon regulatory factor 7)
- LY96 (lymphocyte antigen 96)
- NDUFA2 (NADH:ubiquinone oxidoreductase subunit A2)
- PTPN11 (protein tyrosine phosphatase non-receptor type 11)
- RPS27A (ribosomal protein S27a)
- SARM1 (sterile alpha and TIR motif containing 1)
- TANK (TRAF family member associated NFKB activator)
- TBK1 (TANK binding kinase 1)
- TICAM1 (TIR domain containing adaptor molecule 1)
- TLR4 (toll like receptor 4)
- TMED7-TICAM2 (TMED7-TICAM2 readthrough)
- TRAF3 (TNF receptor associated factor 3)
- UBA52 (ubiquitin A-52 residue ribosomal protein fusion product 1)
- UBB (ubiquitin B)
- UBC (ubiquitin C)

Gene list: Activation Of IRF3/IRF7 Mediated By TBK1/IKK Epsilon R-HSA-936964
